# xanthine phosphoribosyltransferase activity

Organism: Candida albicans SC5314
Source: Gene Ontology annotations
Aspect: molecular function
Evidence codes: IEA electronic annotation

Catalysis of the reaction: diphosphate + XMP = 5-phospho-alpha-D-ribose 1-diphosphate + xanthine.

Genes annotated directly (1):
- HPT1 (hypoxanthine phosphoribosyltransferase): enables, IEA

Identifier: GO:0000310
Synonyms: xanthine-guanine phosphoribosyltransferase activity
Parent terms: is a purine phosphoribosyltransferase activity
